Organism: Homo sapiens
Source: Gene Ontology annotations
Aspect: biological process
Evidence codes: IDA direct assay; IEA electronic annotation; ISS sequence or structural similarity

Genes annotated directly (2):
- AGER (advanced glycosylation end-product specific receptor): involved in, IDA PMID:22473704
- RIPK3 (receptor interacting serine/threonine kinase 3): involved in, ISS; IEA

Further genes annotated to more specific terms (41):
AZGP1, CD1A, CD1B, CD1C, CD1D, CD1E, CEACAM1, CYRIB, FADD, FCGR2B, HLA-A, HLA-B, HLA-C, HLA-DRA, HLA-DRB1, HLA-E, HLA-F, HLA-G, HLA-H, IL12A, IL12B, IL12RB1, IL23A, IL23R, KLRC1,
KLRD1, LILRB1, MR1, NCKAP1L, NECTIN2, PTPRC, PVR, RAET1E, RAET1G, RAET1L, SLC22A13, STX7, ULBP1, ULBP2, ULBP3, XCL1

GO term: regulation of T cell mediated cytotoxicity
Any process that modulates the frequency, rate, or extent of T cell mediated cytotoxicity.
Identifier: GO:0001914
Synonyms: regulation of T cell mediated apoptosis; regulation of T cell mediated cell death; regulation of T cell mediated cell killing; regulation of T lymphocyte mediated cytotoxicity; regulation of T-cell mediated apoptosis; regulation of T-cell mediated cell death
Parent terms: is a regulation of leukocyte mediated cytotoxicity; is a regulation of T cell mediated immunity
Regulates: regulates T cell mediated cytotoxicity
Child terms with annotated genes: negative regulation of T cell mediated cytotoxicity (8); positive regulation of T cell mediated cytotoxicity (34); regulation of T cell mediated cytotoxicity directed against tumor cell target (2); regulation of cytotoxic T cell degranulation (3)
